microRNA set: ARL9
Species: Homo sapiens
Database: miEAA, miRTarBase mature

microRNAs (15):
hsa-miR-106a-5p, hsa-miR-17-5p, hsa-miR-185-5p, hsa-miR-20a-5p, hsa-miR-320a-3p, hsa-miR-323b-3p, hsa-miR-4640-3p, hsa-miR-4668-3p, hsa-miR-4733-5p, hsa-miR-548c-3p, hsa-miR-605-5p, hsa-miR-6757-3p, hsa-miR-6798-3p, hsa-miR-877-5p, hsa-miR-93-5p
